Med24 (mediator complex subunit 24)
Mus musculus, TransmiR v3, ChIP-seq

Level 1: binding at a predicted promoter (82):
- mmu-mir-6362
- mmu-mir-1936
- mmu-mir-3063
- mmu-mir-12206
- mmu-mir-26b
- mmu-mir-19b-1
- mmu-mir-18a
- mmu-mir-12196
- mmu-mir-5136
- mmu-mir-6236
- mmu-mir-8109
- mmu-mir-6769b
- mmu-mir-101c
- mmu-mir-5113
- mmu-mir-5620
- mmu-mir-1945
- mmu-mir-16-1
- mmu-mir-7053
- mmu-mir-20a
- mmu-mir-6927
- mmu-mir-3079
- mmu-mir-7b
- mmu-mir-1195
- mmu-mir-1942
- mmu-mir-17
- mmu-mir-6413
- mmu-mir-132
- mmu-mir-138-2
- mmu-mir-7031
- mmu-mir-7021
- mmu-mir-9768
- mmu-mir-7005
- mmu-mir-135b
- mmu-mir-7040
- mmu-mir-7687
- mmu-mir-130a
- mmu-mir-1946b
- mmu-mir-688
- mmu-mir-7065
- mmu-mir-146b
- mmu-mir-19a
- mmu-mir-6932
- mmu-mir-3967
- mmu-mir-1970b
- mmu-mir-5119
- mmu-mir-7666
- mmu-mir-22
- mmu-mir-3099
- mmu-mir-7022
- mmu-mir-12193
- mmu-mir-701
- mmu-mir-6361
- mmu-mir-92a-1
- mmu-mir-15a
- mmu-mir-3057
- mmu-mir-212
- mmu-mir-8120
- mmu-mir-12202
- mmu-mir-7059
- mmu-mir-760
- mmu-mir-6943
- mmu-mir-6385
- mmu-mir-7226
- mmu-mir-5615-1
- mmu-mir-12197
- mmu-mir-1983
- mmu-mir-7656
- mmu-mir-12191
- mmu-mir-7003
- mmu-mir-5098
- mmu-mir-5106
- mmu-mir-3473d
- mmu-mir-28a
- mmu-mir-5124a
- mmu-mir-5627
- mmu-mir-3059
- mmu-mir-6896
- mmu-mir-705
- mmu-mir-3108
- mmu-mir-5104b
- mmu-mir-8091
- mmu-mir-3097

Level 2: binding at a promoter supported by high-throughput data (166):
mmu-mir-1957a mmu-mir-6922 mmu-mir-1934 mmu-mir-7024 mmu-mir-6984 mmu-mir-6951 mmu-mir-1893 mmu-mir-7675 mmu-mir-8108 mmu-mir-15b mmu-mir-1843b mmu-mir-6990 mmu-mir-290a mmu-mir-7069 mmu-mir-335 mmu-mir-1949 mmu-mir-5114 mmu-mir-3091 mmu-mir-8115 mmu-mir-6997 mmu-mir-6986 mmu-mir-186 mmu-mir-8094 mmu-mir-1892 mmu-mir-6955
mmu-mir-6917 mmu-mir-3098 mmu-mir-7661 mmu-mir-16-2 mmu-mir-706 mmu-mir-1938 mmu-mir-30e mmu-mir-6975 mmu-mir-6905 mmu-mir-367 mmu-mir-3084-1 mmu-mir-292a mmu-mir-21a mmu-mir-7074 mmu-mir-191 mmu-mir-7090 mmu-mir-7036b mmu-mir-291b mmu-mir-3109 mmu-mir-291a mmu-let-7f-2 mmu-mir-1982 mmu-mir-6994 mmu-mir-148a mmu-mir-8112
mmu-mir-301a mmu-mir-7075 mmu-mir-8097 mmu-mir-7041 mmu-mir-96 mmu-mir-7079 mmu-mir-7068 mmu-mir-30d mmu-mir-3061 mmu-mir-8098 mmu-mir-7115 mmu-mir-5122 mmu-mir-7081 mmu-mir-302d mmu-mir-1929 mmu-mir-761 mmu-mir-6920 mmu-mir-6910 mmu-let-7i mmu-mir-7663 mmu-mir-5131 mmu-mir-6912 mmu-mir-30c-1 mmu-mir-1967 mmu-mir-6899
mmu-mir-6921 mmu-mir-1930 mmu-mir-98 mmu-mir-6979 mmu-mir-6930 mmu-mir-7006 mmu-mir-6976 mmu-mir-293 mmu-mir-183 mmu-mir-7654 mmu-mir-101a mmu-mir-702 mmu-mir-6977 mmu-mir-709 mmu-mir-1291 mmu-mir-6946 mmu-let-7a-1 mmu-mir-7669 mmu-mir-546 mmu-mir-7655 mmu-mir-8092 mmu-mir-1931 mmu-mir-1960 mmu-mir-5125 mmu-mir-3113
mmu-mir-207 mmu-mir-3569 mmu-mir-1907 mmu-mir-302a mmu-mir-7a-1 mmu-mir-7674 mmu-mir-1950 mmu-mir-6971 mmu-mir-7016 mmu-mir-1192 mmu-mir-5623 mmu-mir-5616 mmu-mir-3066 mmu-mir-3064 mmu-mir-103-1 mmu-mir-340 mmu-mir-425 mmu-mir-3102 mmu-mir-6913 mmu-mir-6970 mmu-mir-5619 mmu-mir-7237 mmu-mir-182 mmu-mir-8114 mmu-mir-302c
mmu-mir-7650 mmu-mir-295 mmu-let-7d mmu-mir-5130 mmu-mir-7082 mmu-mir-6418 mmu-mir-7039 mmu-mir-6900 mmu-mir-6541 mmu-mir-6935 mmu-mir-3620 mmu-mir-302b mmu-mir-3473g mmu-mir-140 mmu-mir-3618 mmu-mir-26a-2 mmu-mir-711 mmu-mir-3068 mmu-mir-6988 mmu-mir-3084-2 mmu-mir-6371 mmu-mir-1894 mmu-let-7f-1 mmu-mir-7219 mmu-mir-3535
mmu-mir-320 mmu-mir-6948 mmu-mir-7672 mmu-mir-3960 mmu-mir-33 mmu-mir-7038 mmu-mir-2861 mmu-mir-7067 mmu-mir-3473e mmu-mir-1306 mmu-mir-7670 mmu-mir-7033 mmu-mir-598 mmu-mir-294 mmu-mir-6998 mmu-mir-8102
